Phenotype: osmotic stress resistance: decreased (glycerol)
Species: Saccharomyces cerevisiae S288C
Database: Saccharomyces Genome Database phenotype annotations
Parent terms: is a osmotic stress resistance: decreased

Genes whose perturbation gives this phenotype (1):
- DOA4 (ubiquitin-specific protease DOA4): conditional, classical genetics, elevated temperature (36°C) PMID:14990574
